Factor: dl (dorsal)
Species: Drosophila melanogaster
Database: GTRD 18.06
Method: at least one ChIP-seq meta-cluster of the factor in the promoter, -1000 to +100 bp from the transcription start site

Bound genes (718):
RpL13A, Vha55, Pat1, His-Psi:CR33805, bin3, Sfxn2, CG12617, Cdk4, mIF2, RN-tre, kuk, lncRNA:CR45400, Sh3beta, CG14645, Dis3, olf413, CG30380, jigr1, Rh5, mt:ND4L, Sap-r, Wdr62, Itgbn, sta, Lasp,
cindr, ed, Fkbp59, apt, CG31809, CG34033, CG17544, per, mt:tRNA:Pro-TGG, Pomp, CG45086, Caf1-180, Snoo, Cpr, cyst, lncRNA:CR44470, CG12986, RpS28a, mir-4, crol, pkaap, Ptx1, pan, PolI, Dyrk2,
CG2100, lncRNA:CR44727, jumu, Lrch, nop5, hng3, robo2, FBgn0263740, Pde11, Piezo, RpL30, UQCR-Q, CG10939, mir-303, hppy, RpL17, mt:tRNA:Lys-CTT, lncRNA:CR42549, Mvd, Ric, EMC2B, modSP, CenG1A, kay, Hsp70Ba,
Psa, Pask, Hers, lectin-22C, CycG, Rubicon, Vsx2, CG1812, Snp, FBgn0037636, Phf7, lncRNA:CR40053, Glut4EF, inc, Fili, bib, ktub, tinc, CG3036, lncRNA:CR43130, Atx-1, ftz, N, kra, Capr,
fax, CG11050, snoRNA:Me28S-G980, prage, CG2993, CG33635, CtBP, zfh1, CG9254, Snx3, CCT2, CG13427, Nup205, pxb, mt:tRNA:Leu-TAG, CG32428, CG43394, GCS2alpha, Src64B, Dhpr, Dsp1, mbc, Ttc7, CG30122, mib1,
Abl, HINT1, snRNP-U1-C, Su(dx), lncRNA:CR42756, CG8861, HmgD, Sik3, snoRNA:U49:66Da, NaPi-III, CG6040, CG10011, CG34345, Mpcp2, E(spl)malpha-BFM, Spec2, Invadolysin, Unc-115a, Socs36E, SNCF, CG42336, nmo, sp3, tRNA:Ala-CGC-1-3, unc-5,
Ehbp1, Rbfox1, sgll, oaf, Akt, Tailor, tRNA:Thr-TGT-2-2, Sema1b, Frl, mir-4981, Rcd-1, Fuca, pdm2, tRNA:iMet-CAT-1-5, Actn3, MFS10, spri, Chsy, CG31798, nej, wgn, lncRNA:CR44966, lncRNA:CR13130, CG13484, Adar,
salm, bun, Fib, CG2004, Ras64B, hkb, jing, mt:ATPase8, mir-309, Asph, Gnf1, lncRNA:CR45361, TfIIS, ab, CG43131, opa, PhKgamma, mus301, mir-5, Phae1, lncRNA:CR45221, lncRNA:CR45293, CG11714, ASPP, CG15160,
pre-mod(mdg4)-AA, lobo, CG10026, uif, Tom, tRNA:Ala-CGC-1-2, mir-4949, btsz, tko, beat-Ia, CG9988, asRNA:CR45135, lncRNA:CR45258, CG18132, Dso1, Haspin, Sar1, Atpalpha, bel, cno, CG4293, RpL23A, FBgn0259700, snoRNA:Me18S-A425, CG6966,
CG15480, BTBD9, hid, RapGAP1, nan, sktl, stc, dachs, RpL37-1, sncRNA:430t, CG3626, chn, tld, CheA56a, CheB93b, ro, Slu7, ec, mira, gpp, Sirup, CG10098, pre-lola-G, lace, lncRNA:CR44728,
Set, CG5087, dco, da, Cpsf6, CG3085, Stat92E, Set2, Gint3, colt, lncRNA:CR42657, Serinc, luna, spg, Cyp1, Dph4, FBgn0036998, bru3, asRNA:CR43957, Tlk, mir-3, lncRNA:CR44731, Calr, Ten-m, Mapmodulin,
CG10602, Ent1, gukh, Sbds, Bicra, ND-39, CG14762, CtsL1, CG11018, Ran, cnc, zen2, Trl, l(2)05287, snRNP-U1-70K, numb, Spn28Db, halo, Ir48c, CR41423, RabGGTa, ths, RhoGAP19D, CG1640, r,
unk, Larp4B, RpL38, GEFmeso, lncRNA:CR45915, mkg-p, yin, Dpm3, lncRNA:CR44933, CG6051, Atg8a, Crtc, CG7655, Lk6, CG14502, CG5004, mt:ori, Nelf-E, raw, CG9171, Amph, CG13096, spen, CG32638, shot,
CG4927, wdb, ey, CycB, snoRNA:229, Itpr, Dlg5, lncRNA:CR44895, Nemp, SecS, lncRNA:CR33963, Pits, ATPsynC, CG13380, THADA, Tsp42Ee, sisA, RpS15, Rm62, Lnk, snoRNA:Me28S-A2113, CG14478, nuf, mt:ATPase6, CG5674,
CR45716, Pgk, Neu2, mt:ND1, Socs16D, goe, Notum, bol, mt:tRNA:Val-TAC, CG13896, Eaf, simj, CG42353, SpdS, CG30289, CG18809, CG7692, kis, lncRNA:CR30055, Ulp1, hyx, siz, mir-286, bab2, CG9626,
TAF1B, CG8249, mars, term, twi, SppL, Fbxl7, Pkc98E, p120ctn, CG2924, vtd, CG9921, CG10581, BobA, dpr2, sca, His3.3B, CG13970, Men-b, CG16813, CG42306, Ssl1, snoRNA:Me28S-U2134b, mRpL1, HDAC1,
Np, asRNA:CR43460, CG18343, vas, CG8929, COX6B, His1:CG33804, Svil, lncRNA:CR44531, CG10512, Ufd1, beat-IIIc, ltl, CG46311, Snx27, CG15876, Chmp1, CG16903, CR43142, NetA, Zip99C, phtm, CG11964, CG13689, SC35,
rib, wake, nito, cib, NaCP60E, tRNA:Asn-GTT-1-7, Ugt316A1, Pez, CG14427, Galphai, InR, CG30015, Sin3A, CG3847, mam, Agpat4, Ptr, Prosalpha2, REPTOR, Teh1, RpL3, Uba1, Dmtn, onecut, Pfrx,
Dab, Ziz, mod(mdg4), htk, caup, Alh, CG42507, CG31928, CG43163, CG4174, lncRNA:CR44504, sim, snRNA:U4:39B, FBgn0028993, cv-c, Ama, CG11523, lncRNA:CR45916, pbl, B4, lncRNA:CR45962, Pep, ckn, hts, psq,
CG1236, Sxl, pico, RpS11, FBgn0261014, CG3548, Ripalpha, blot, E(spl)m7-HLH, Setx, tRNA:Phe-GAA-1-5, CG4502, tRNA:iMet-CAT-1-4, alph, kibra, Pka-C3, lncRNA:CR43907, Top2, CG33679, drk, e(y)3, Hydr2, Khc-73, Asator, RpLP2,
Tet, Tis11, scrib, lncRNA:CR44886, CG33465, drl, T48, Mbs, Slh, Sulf1, solo, SP1173, CG12054, Appl, Dscam1, Lac, CG34133, Mtpalpha, smg, RpL41, SdhAL, CG7271, Diap1, hth, mub,
cas, CG42238, lncRNA:CR43686, RasGAP1, RpL7, Mfe2, RyR, mir-6-1, for, Rpp20, CG9776, drongo, tej, kuz, CG31041, Acbp1, mt:tRNA:Ser-TGA, CG42763, RhoU, Tpst, Chro, CG16815, tRNA:Asn-GTT-1-8, side-V, SPoCk,
pre-mod(mdg4)-O, CLIP-190, Toll-6, CG1998, MCU, CalpA, E(spl)m4-BFM, wg, tRNA:Val-CAC-1-1, Rpn13, Fas1, lncRNA:CR45153, sncRNA:204, CG8031, nxf4, CG7227, lncRNA:CR45433, lncRNA:CR43887, MED19, Naxe, Apc, CG1785, CrebB, ci, Rala,
snoRNA:Me28S-U2134a, CG13667, IFT46, CG43658, snoRNA:M, wntD, RpL14, CG10466, chif, ast, mt:tRNA:Asp-GTC, CG14795, Egfr, CG7231, CG2246, tRNA:Phe-GAA-1-4, Rop, Rtnl1, Kap3, RpS3A, Tsp96F, CG15717, CG13501, dan, tun,
Mgat2, Dso2, CG34348, Galphaq, Nup98-96, CG44838, Axn, RpL22, CG17493, Fam92, mtSSB, S, EcR, tRNA:Trp-CCA-2-2, crp, Ten-a, CG6465, yrt, Pdk1, CG33932, CG15625, bcd, CG7430, pre-mod(mdg4)-N, ck,
ATPsynF, Pop4, CG6621, glec, CG4970, mir-9374, mt:lrRNA, CG31021, CG31637, crim, Nrt, Klp98A, lola, CG17681, Ccdc114, Taf4, odd, Csp, msps, CG11030, snRNA:U1:82Eb, snoRNA:U49:66Db, Tpt, NAT1, Unc-76,
smash, alt, caps, Ipk1, CG3638, sala, snRNA:U6:96Ac, kmr, CG6073, snoRNA:Me18S-C1096, RpL23, dpn, Brd, Meltrin, lncRNA:CR44718, CG42662, CG34253, Shrm, l(1)sc, CG1648, hfp, RpL10, tRNA:Pro-CGG-2-3, PRAS40, CG13531,
Dr, CG42680, CdGAPr, fwd, wb, sbb, CG12713, Rrp5, FBgn0014002, nemy, inv, Alg1, ZnT77C, CG34007, Pcd, snoRNA:185, snoRNA:Psi28S-3342, asRNA:CR46005, spo, CG6693, Hml, Ntf-2, mir-4977, Rab6, CG43954,
sncRNA:641, kek5, mir-982, mRpL13, mura, Prosap, neur, lncRNA:CR43399, alphaTub84B, mud, lncRNA:CR45181, lncRNA:CR34044, CG9577, BNIP3, His2A:CG33865, stl, snoRNA:Psi28S-1232, Tsp42Ed
